Organism: Homo sapiens
Source: ChEA3 tissue library, adipose
Content: genes co-expressed with the factor in samples of this tissue

Co-expressed genes (300):
KMT2C UTRN MPV17L KMT2A SHPRH MYCBP2 SMG1 ZNF471 BRD10 CTD-2554C21.2 LPP CAPS2 PHF3 SYNE2 CCDC30 DDHD1 MDM4 RP11-124L9.2 SLFN12L ASH1L INO80D ERVW-1 KCNV1 AKAP9 ADAM32
SMAD2 AGO3 POTEC ANKRD36B FBXO15 DIP2C-AS1 CCDC171 PCM1 USF3 TPH2 NIPBL NFIA CFAP69 NFAT5 DMD ALMS1 CCSER1 ZNF264 ZNF493 MBD5 CFLAR RP11-536C10.3 IGFL4 GALR1 FGF13
RDH16 ZC3H6 EFHC1 ATF7IP HERC1 ACSM2A ZNF814 KMT2E SCAPER BLTP1 RP11-9J18.1 ZNF280D BDP1 SOX5 CHD9 ZNF141 NOPCHAP1 TUT4 ZNF429 DIAPH2 B4GALNT2 GOLGB1 ZNF208 LYST RP11-386I23.1
FCRL5 AKR1B15 INO80C KANSL1 BPTF UBN2 ZNF292 EPC1 EPPIN HELZ THSD7A ZNF91 MAGI2 MTRFR CYP46A1 ZNF347 NOTCH2NLA GADL1 TIGD1 ZNF611 RP11-646I6.3 RP11-15J10.8 KALRN CRYBG3 CCDC169
PLEKHA5 EYS NFX1 XRCC2 VPS13B HECTD4 ZBTB37 REL NRDE2 NFIB C4BPB TEX9 TTC34 BOD1L1 WHAMMP3 CDC42BPA ANKRD20A19P GAB1 MAK ZNF670-ZNF695 TCAF2 MYLK3 RP11-484L7.2 RP11-274B21.1 FBXL2
WNK1 ZSCAN30 RSF1 RP1-76C18.1 AC008072.1 ZNF407 CYB5R4 ZNF782 KAT6B FBXL20 INTU SPATA6L CCDC122 SPDYE16 EP300 HSD17B2 GLB1L3 ATAD2B CNOT4 ZNF708 CHP2 FRYL CLASP2 USP34 OPRM1
MCM9 CHD6 CPLANE1 TULP4 LRIG2 DPY19L2P2 ARID1B ALG11 STK3 KAT6A PHC3 NHSL2 ZNF675 ABI2 NPIPB4 CTCFL NF1 RLIMP1 SPINK9 VPS13C NSD3 LHFPL5 POTEI CCDC144A RP11-749H20.3
ABCA6 MACF1 CSPG4P12 RBMS3 SBF2 BX004987.1 SERPINA10 SPEN ANO2 VPS13D CSMD3 NBPF9 ABCC9 PCDHB13 RBM28 SZT2 ATP10B C12orf60 KANSL1L ZEB2 MAML2 ADCY2 KYNU XRN1 CFAP251
KIAA2012 FMO5 BRAF DDX3P1 NCOR1 BCAS3 TET2 PRDM2 PEAK1 ASB4 GATAD2B PRRC2C ACSM2B WDFY3 RUNX1T1 ALPK1 HTN1 EFCAB6 RALGAPA2 RPAP2 SSBP2 HTRA4 ZNF808 CYP3A5 RP11-454F8.2
HMBOX1 PDE6A SLC22A25 TSPAN19 PATE4 AFF1 ODF2L RABGAP1L CARINH TTN CCDC90B PCDH9 AP000769.1 TJP1 DLEU1 UGT1A1 ZNF562 CFL1P1 CCDC141 RP11-551L14.4 BRWD3 CCDC144BP CCDC148 DYNAP ZNF431
POU2F1 SPEF2 ZNF236 ZNF891 CEP350 YLPM1 ELK4 SYNE3 RP11-453N18.1 MED13 CREBBP TRAPPC3L ERVFRD-1 CYB5R5 RP11-203I2.2 GIGYF2 PRDM7 ESR2 CCDC125 RP11-455G16.1 UNC80 ZNF780A CEACAM8 ZNF791 ZFHX4
KLRD1 ANKRD36 PLEKHM3 ZNF442 BMPR2 JMJD1C IQCF3 WDPCP KIF1B SHISA9 CLASP1 KDM5A MCPH1 FAM135B HIPK2 PGM5P2 ANKRD36BP2 KCNC4 NCOA1 ASB3 RP11-10O17.1 SMG1P3 AAK1 RREB1 FAM228B

Transcription factor: BAZ2B (bromodomain adjacent to zinc finger domain 2B)
